Organism: Homo sapiens
Source: Enrichr library Rummagene transcription factors
Set type: gene sets mined from supplementary tables of open-access papers
Resource: https://rummagene.com/

Genes (11):
ERLIN2, CDC42BPA, DLGAP4, NR3C1, ZC3H11B, PIGN, SUPT3H, NDRG3, QRICH1, ZC3H11A, LRRC41

Gene list: PMC9314667-Table 1.xlsx-Regulons-NR3C1 NR3C1
Study: PMC9314667
